PSMD11 human tf ARCHS4 coexpression
Homo sapiens, Enrichr library ARCHS4 TFs Coexp

Set type: genes whose expression correlates most with the named gene across public RNA-seq samples
Resource: http://amp.pharm.mssm.edu/archs4

Genes (299):
POLR2C, SPRY2, MAD2L1, GAPDHP15, COQ10B, PAK1IP1, ZNF346, THRAP3, PSMA5, CCT7, GAPDHP40, FARSB, UBE2V1, GAPDHP33, SARNP, PSMA1, ADAT2, ACAT2, SET, DCAF13, TMEM97, SNRNP40, NUDT15, RAN, FAABTP,
GAPDHP1, ZWINT, HSP90AB1, GAPDHP62, EBP, PSMC4, NAA15, OSTC, CAPZA1, SMS, TMED10P2, ZNF491, PSMB1, PROS2P, UBE2K, PRDX3, YARS2, EIF2S1, DGKG, SUV39H1, ABCE1, ORMDL1, GAPDHP21, CRIPTO, RP11-240B13.2,
RFC5, PSMA7, CLYBL, ERAL1, ACTMAP, TRIM39, FNTB, CCT6A, BRIX1, PAICS, ORC5, DRG1, MRPL14, GAPDHP75, EIF2S2, GPN2, TADA1, GAPDHP42, MRPL13, SRSF3, EIF4E, TOMM5, PA2G4, SAR1A, MORF4L1,
XRCC6, TAS2R63P, EXOSC8, G3BP1, RP11-159J3.1, S100A6, RP11-378G13.2, TARS1, MRPL15, FEN1, CCT3, ILF2, MRPL47, VSIG10, SLC35E4, MRPS10, RAE1, MRM1, GGCT, SLCO4A1, DEPDC1B, AK6, RAB7A, L1TD1, PSMB3,
CDC6, STN1, NIP7, PSMD12, PEX12, EXOSC7, GAPDHP66, GAPDHP60, TIMCC, GTPBP4, UBE2N, PANX1, RP11-347H15.2, IDH1, SKA3, PSMB2, SLC25A5, ATP5F1B, PIH1D1, PRDX1, PARK7, C11orf58, RP11-44N17.1, GAPDHP39, POMP,
WDR43, TXLNA, NUTF2, SRP9, OTUD6B, PGGT1B, MAK16, MRPL19, RRP15, KPTN, RP11-616K22.1, BIRC5, ATIC, GAPDHP67, CACYBP, FXYD5, COQ10BP2, GAPDHP65, GAPDHP27, ANP32E, PARPBP, LDHB, NUDT5, LSM12, MAPK1IP1L,
SRFBP1, GAPDHP70, UBE2T, SLC67A2, NSMCE2, PSMA4, XRCC5, TMEM161BP1, PSMB7, DCUN1D5, POFUT3, BCCIP, BUB3, GAPDHP38, RARS1, GAPDHP46, AIMP2, RPL39L, CHURC1-FNTB, TERF1, NOP58, PSMC2, TMED10P1, GMNN, GINS2,
CIAO3, VTI1A, EIF2S3, PPCDC, TIMM17A, GAPDHP52, HELLS, EIF3I, CDKN3, PSMD14, SPCS2, GPKOW, HADHA, SDHD, PSMB5, GAPDHP64, CKS1B, SINHCAF, GAPDHP71, TOMM22, MSH2, ERCC8, TMX1, NDUFV2, TIMM23,
SAE1, RFC2, ZFP42, GAPDHP69, FAM151B, ZNF121, RP11-293I14.2, SUMO1, KCNJ14, CSE1L, CTD-2046J7.1, NPM1, QTGAL, SNRPA1, TAF9, COPS3, C8orf76, RFC4, HSPD1, PSMB6, PIGL, ALKBH1, GAPDHP61, GRPEL2, NUDT13,
MRPL39, ZHX1-C8orf76, SSBP1, CYP20A1, CNOT9, PHB1, EIF6, STX6, CCT8, SNRPC, RRM1, NOP16, GAPDHP2, NR6A1, AK4, GAPDHP41, TPI1, CCNB1, TIMM10, SNRPG, ATP5PB, UMPS, MELK, CDC123, GAPDHP24,
MRPL18, GAPDHP44, SLC35F2, CENPN, PPIL1, SAAL1, C6orf62, CENPU, GAPDHP36, PNO1, CSTF2, AC007016.3, GAPDHP45, METTL8, EEF1E1, RBM4, GRPEL2P2, AURKB, MRPS18A, PSAT1, KICS2, PSMA2, POLR3G, ETV4, TAS2R64P,
TAS2R19, PSMA3, BAG4, TMEM41A, GAPDHP63, ELAVL1, SKIL, H2AZ1, RTCB, ENO1, GAPDHP68, CCT5, RNF26, TMED10, NME1, STX17, ZIK1, EIF4G2, TUBG1, GPATCH4, CTPS1, GAPDHP73, KIF23, UCHL3
